Influenza A virus (A/England/878/1969(H3N2)): curated Gene Ontology annotations
Source: UniProt-GOA
Evidence codes: ISS sequence or structural similarity

host cell cytoplasm (cellular component, GO:0030430)
- PA (Protein PA-X): located in, ISS

host cell nucleus (cellular component, GO:0042025)
- PA: located in, ISS
